Set: EDNRA
Species: Homo sapiens
Database: Harmonizome dataset Pathway Commons Protein-Protein Interactions
Description: endothelin receptor type A. This gene encodes the receptor for endothelin-1, a peptide that plays a role in potent and long-lasting vasoconstriction. This receptor associates with guanine-nucleotide-binding (G) proteins, and this coupling activates a phosphatidylinositol-calcium second messenger system. Polymorphisms in this gene have been linked to migraine headache resistance. Alternative splicing results in multiple transcript variants. [provided by RefSeq, Oct 2009] (NCBI Entrez Gene Database, 1909)
Link: http://www.ncbi.nlm.nih.gov/gene/1909
Set type: interacting protein
Association: protein-protein associations from low-throughput or high-throughput protein-protein interaction data
Measurement: association by data aggregation

Genes (36):
- GRK6 (G protein-coupled receptor kinase 6)
- ADCY4 (adenylate cyclase 4)
- EGF (epidermal growth factor)
- ADCY7 (adenylate cyclase 7)
- EDN3 (endothelin 3)
- HDAC7 (histone deacetylase 7)
- EGFR (epidermal growth factor receptor)
- GNAI2 (G protein subunit alpha i2)
- ADCY3 (adenylate cyclase 3)
- ADCY2 (adenylate cyclase 2)
- UBC (ubiquitin C)
- ADCY9 (adenylate cyclase 9)
- VPS11 (VPS11 core subunit of CORVET and HOPS complexes)
- KAT5 (lysine acetyltransferase 5)
- ADCY5 (adenylate cyclase 5)
- ARRB1 (arrestin beta 1)
- GNA14 (G protein subunit alpha 14)
- EDN1 (endothelin 1)
- MAPK8 (mitogen-activated protein kinase 8)
- CDC42 (cell division cycle 42)
- ADCY1 (adenylate cyclase 1)
- JAK2 (Janus kinase 2)
- RHOA (ras homolog family member A)
- COPS5 (COP9 signalosome subunit 5)
- ARRB2 (arrestin beta 2)
- ADCY6 (adenylate cyclase 6)
- AXIN1 (axin 1)
- ADCY8 (adenylate cyclase 8)
- GNA11 (G protein subunit alpha 11)
- GNAQ (G protein subunit alpha q)
- AKT1 (AKT serine/threonine kinase 1)
- RHOC (ras homolog family member C)
- RHOB (ras homolog family member B)
- RAC1 (Rac family small GTPase 1)
- SLC9A1 (solute carrier family 9 member A1)
- SRC (SRC proto-oncogene, non-receptor tyrosine kinase)
